# MP:0001823 thymus hypoplasia

Organism: Mus musculus
Source: Enrichr library MGI Mammalian Phenotype 2017
Set type: genes associated with a phenotype

Genes (132):
Abl1 Adamts6 Aff1 Aldh1a2 Ap2b1 Arid5b Atmin Bad Bag3 Bag4 Bcl11a Bcl11b Bmp10 Cacna2d2 Cacybp Carm1 Cbfb Cbl Cbx4 Ccnd3 Cd247 Cd3e Cd3g Cdk6 Chd7
Col10a1 Crip3 Ctsd Cux1 Cys1 Dck Dnajc11 Dnase2a Dock1 Dvl3 E2f4 Elavl1 Esr1 Ets1 Ewsr1 Fbln1 Fes Foxh1 Foxn1 Foxp3 Fubp1 Gfi1 Cycs Hax1 Hells
Hoxa1 Ikzf1 Il2rb Il2rg Il6st Il7 Il7r Jak3 Jarid2 Jmjd6 Kat6a Kdelr1 Kmt2e Lama5 Lat Lbr Lck Lcp2 Tbx1 Lrp2 Mdm2 Msi2 Nbn Ncaph2 Nckap1l
Ndst1 Nfat5 Nlk Pclaf Pdgfrb Pfdn1 Phf20 Pigv Pik3cg Pikfyve Pknox1 Plxnd1 Pnp Ppp3cb Prkch Prkdc Ptcra Ptprc Qrich1 Rag1 Rag2 Rassf2 Relb Rhoh Zfp36
Rorc Rps27l Runx1 Sgpl1 Slc46a2 Smad3 Smad7 Sp4 Tcf12 Tcf3 Tcf7 Tcra Tcrb Tle4 Tll1 Tnf Tnfsf11 Trappc10 Trp53bp1 Vav1 Vegfa Was Wdr62 Wnt5a Wrn
Xrcc4 Xrcc5 Xrcc6 Zap70 Zbtb1 Zeb1 Zmpste24
